Organism: Sus scrofa
Source: Gene Ontology annotations
Aspect: biological process
Evidence codes: IEA electronic annotation; ISS sequence or structural similarity

Genes annotated directly (2):
- EGR2 (early growth response 2): involved in, ISS
- ADGRG6 (adhesion G protein-coupled receptor G6): involved in, IEA

Further genes annotated to more specific terms (14):
- ERBB2 (erb-b2 receptor tyrosine kinase 2)
- PRX (periaxin)
- PI4KA (phosphatidylinositol 4-kinase alpha)
- MAPK3 (mitogen-activated protein kinase 3)
- NDRG1 (N-myc downstream regulated 1)
- MAP2K1 (mitogen-activated protein kinase kinase 1)
- ARHGEF10 (Rho guanine nucleotide exchange factor 10)
- LGI4 (leucine rich repeat LGI family member 4)
- CNTNAP1 (contactin associated protein 1)
- SOD1 (superoxide dismutase 1)
- RAF1 (Raf-1 proto-oncogene, serine/threonine kinase)
- ERBB3 (erb-b2 receptor tyrosine kinase 3)
- SIRT2 (sirtuin 2)
- PALS1 (protein associated with LIN7 1, MAGUK p55 family member)

GO term: Schwann cell differentiation
The process in which a relatively unspecialized cell acquires the specialized features of a Schwann cell. Schwann cells are found in the peripheral nervous system, where they insulate neurons and axons, and regulate the environment in which neurons function.
Identifier: GO:0014037
Parent terms: is a glial cell differentiation; part of peripheral nervous system development
Child terms with annotated genes: Schwann cell development (15)
